# PMC4729482-pone.0146505.s001.xlsx-Sheet1-ccRCC Positively Correlated With AR AR

Organism: Homo sapiens
Source: Enrichr library Rummagene transcription factors
Set type: gene sets mined from supplementary tables of open-access papers
Resource: https://rummagene.com/

Genes (189):
MTM1, FAT4, ADAM22, RAPGEF6, SPG11, DYNC2H1, NCOA2, USP8, GTF3C4, LCOR, NECTIN3, ADAM10, ATXN1L, ERC1, KLHDC10, LEPROT, MAST4, ANAPC1, DNAJC22, KBTBD7, DGUOK, DPP8, RIF1, ZXDA, TUBGCP4,
KIAA1958, LPP, HIPK2, BRAF, TRIP11, SNX29, LMBRD2, ATF2, SS18L2, KIAA1671, EXOC6B, REST, DENND5B, STAG1, HEATR5B, PCYOX1, AUP1, FAM168A, ATE1, ZNF623, BRWD3, GOLIM4, RC3H2, RNF111, KLHL27,
MARF1, NOL12, BTBD8, EYA3, LATS1, SOCS7, TEAD1, LMTK2, IREB2, ZNF462, AMOT, SNX29P2, SAP30L, ETV3, KDM3B, DRAP1, GTF2A1, KIF13A, ZFYVE9, XYLB, MAP3K13, CLCN3, PDPK2P, MAPK8, MAML2,
DDI2, ATP11A, PARD3B, PDPK1, CREBRF, NOP9, ASH1L, ARHGEF12, BIRC6, MAP3K2, PANK3, CREBBP, KIAA1549, SLC30A1, ZXDB, SAMD8, UBXN7, SBNO1, ARHGAP42, WIPF2, PRPF8, NPR3, WDR31, SYDE2, MAN1A2,
UTP14C, TANGO6, GAREM1, TOR1AIP2, DIP2B, ATF7IP, BICC1, KMT2C, POFUT4, TMEM11, ASXL2, TRIM56, ZFP91, NBR1, PLEKHM3, SCNM1, CDC14C, DMXL1, CHD9, ZNF827, ZNF704, UBR2, PIAS1, POMK, ANKRD17,
BLTP1, APOOL, TGFBRAP1, SPATA6, RNF213, USP12, SKIC3, RSF1, EP300, HIPK3, YIPF6, CNOT1, PRKAR2A, NSD1, HUWE1, MYO9A, CSNK1G1, SNX30, IL6ST, ADCY9, UHMK1, FER, CCNT1, SLC67A2, EIF4EBP2,
MIGA1, TTBK2, KIF1B, UTP14A, BPTF, SLC30A4, TAOK1, MGAT5, SMCR8, WDFY3, STRN, RAG1, N4BP2, NHLRC2, LRBA, APC, CUBN, SLX4IP, FRMD3, KDM5A, RGP1, BROX, CLOCK, ARHGAP35, KLHL11,
ZKSCAN1, GTF2I, CDKL5, TGOLN2, TRIM44, ZBTB20, A1CF, RSPRY1, TRPM3, TCAF1, RAB4B, CDC14B, NBEAL1, SNRNP200

Study: PMC4729482
